Organism: Caenorhabditis elegans
Source: WormBase anatomy annotations

Genes expressed here (5):
- egl-18 (Putative transcription factor egl-18): WBPaper00004833
- elt-6 (Transcription factor elt-6): WBPaper00040986; WBPaper00004833
- hcp-3 (Histone H3-like centromeric protein hcp-3): uncertain, WBPaper00005281
- hlh-2 (Helix-loop-helix protein hlh-2): WBPaper00002826
- nhr-2 (Nuclear hormone receptor family member nhr-2): uncertain, WBPaper00002779

Genes expressed here: WBPaper00040986 (22):
rbm-26, C25D7.10, nhr-23, lin-32, glp-1, saeg-2, nhr-171, egl-5, sup-37, ref-1, lin-26, R144.3, nfyb-1, sdz-28, ceh-41, egl-27, myrf-2, sma-9, T22C8.3, ceh-21, moe-3, pbrm-1

Structure: ABarpapap
embryonic cell
Identifier: WBbt:0005867
Parent terms: is a embryonic cell
